Transcription factor: FEZF2 (FEZ family zinc finger 2)
Species: Homo sapiens
Database: ChEA3 tissue library, adipose
Content: genes co-expressed with the factor in samples of this tissue

Co-expressed genes (300):
ACP4, RP11-349N19.2, RPL37AP1, VPS26BP1, RP11-162A23.5, ADIPOR1P2, RHOQP2, RPL5P22, MTCO1P53, RP11-1074O12.1, AC104389.2, RBMS2P1, KLF1, HNRNPA3P3, RP11-114M5.1, RP1-179P9.3, CTD-3148I10.9, AC104389.1, CTD-2647E9.1, XKR5, CCDC83, GYPB, RP11-545A16.3, PMS2P4, SPATA22,
SYN1, OLA1P2, TMT1B, MVB12B, ADGRG5, HMGN2P46, CDKN2D, H2BC7, AC006486.9, CTD-2349B8.1, SNX29P2, S1PR4, LCN15, GYPE, RP11-104C4.6, PTPRCAP, ZNF696, MIOS, PVRIG, ARVCF, TAF1A, FAAP24, H2BC15, BORCS8-MEF2B, PUS7,
HBD, MSH5, ZNF473, RP11-192H23.4, HBG1, SP140L, TIGD6, ZXDA, RP11-677N16.1, TRIM58, ZSCAN12, ZNF726, ALKBH4, CCDC28B, MLLT3, NPHP1, LIPT1, RPL30P14, TOP6BL, ZNF169, PAQR4, ZNF830, AC093838.4, YDJC, NAF1,
GPAA1P2, CLYBL, WDR62, DCK, DRAXIN, GLB1L, NDUFAF6, AC240274.1, DNAAF1, RP11-1070B7.3, ADAMTSL5, ZNF212, DIPK1B, SPRY3, DEDD2, PHLDB3, RNASEH2A, RP11-382A20.3, ARHGEF39, AREG, RNLS, KIAA1549, RHOXF2B, PHOSPHO1, TYW2,
H4C5, CPAP, ANKRD54, TAFAZZIN, FAM221A, TZMP1, ZNF777, H2AX, TREM1, RCOR1, LGI2, GMPR, LINS1, TSPOAP1, NPIPA8, NANOG, H2BC18, RRP7A, DNAJA4, DCUN1D1, TXNRD3, ATCAY, ZC2HC1C, RP5-862P8.2, ATP4A,
USP28, GRAMD4P3, RHD, WDR13, RTEL1, NBPF26, NOG, A1BG, SHARPIN, POC1B-GALNT4, SNCA, PLEKHH3, PLA2G4E, CHAF1A, TXNL4A, HSD3BP5, CLN8, TTR, TEKT4P2, GTF2H1, H3C10, ARID3B, PLAGL2, EEF2KMT, NBPF15,
PGM2L1, MED11, FAM117A, AMACR, ZNF717, PTGER2, MRM2, COG8, DNAJC17, ZNF850, DOK1, FKBP3, RTTN, SLMAP, TVP23C, KCND2, GMIP, SLF2, SIRT3, ATXN7L1, PALM2AKAP2, C15orf61, ABAT, TRNAU1AP, WBP1,
BTRC, BCL7B, TOP3A, PHACTR1, TFIP11, VAV1, ST3GAL3, WDR73, MKRN1, ELP4, CCDC200, B9D2, PLEKHA6, CDH12, PLGRKT, LRP8, SMG1P4, RNF20, YY1, YIPF4, USP37, WDR37, RP11-568K15.1, VPS9D1, DDX51,
SETD6, RANGRF, SLC36A4, RPIA, C12orf57, DHX58, H2BC6, TBC1D31, HS3ST1, MRPL22, ZDHHC15, HCCS, ZNF767P, PNO1, KIAA1143, RAB5A, WDR70, PPP6R2, CYTH2, DCAF12, REPS1, RAB11FIP4, IKZF4, CDKAL1, H3C15,
H3C14, RP11-507K12.1, ADCK2, RETREG3, PDCL, DHX57, GPHN, TMEM220, WDR90, TNFSF14, GFER, TATDN1, AGPAT4, RNF166, BMAL1, HES7, AKR1A1, SDE2, EIF2S2P4, H2BC8, DPH5, RGS10, RFWD3, JMJD6, RUNDC1,
SIRT5, ZBTB43, C15orf40, LINC01347, GRAP2, UBXN7, MED28, MFHAS1, LSM7, NFATC2IP, H4C16, LIX1L, SIAE, SSH3, UNC13D, LEO1, TMEM107, TXNDC16, STXBP3, LIMD2, FPR2, ZNF557, RHOF, CWC22, STX17,
USP20, TMEM87A, XPNPEP2, CARF, TMEM165, DYNC2LI1, EXOSC8, PSME4, HLA-DMB, WHAMM, POMT1, APBB1, AXIN2, SIRAL1, NEDD1, WDR91, CRIPAK, ZNF302, SUFU, CCDC28A, ZNF345, FLVCR1, H2BC21, RP11-611O2.3, RPS6KC1
